GO term: polyribonucleotide nucleotidyltransferase activity
Species: Xenopus laevis
Database: Gene Ontology annotations
Description: Catalysis of the reaction: RNA(n+1) + phosphate = RNA(n) + a nucleoside diphosphate.
Identifier: GO:0004654
Parent terms: is a nucleotidyltransferase activity
Aspect: molecular function
Evidence codes: IEA electronic annotation

Genes annotated directly (1):
- pnpt1.S (polyribonucleotide nucleotidyltransferase 1 S homeolog): enables, IEA
